Disease: alcoholic gastritis
Species: Rattus norvegicus
Database: Alliance of Genome Resources disease annotations
Identifier: DOID:8680
Synonyms: alcoholic gastritis, with hemorrhage; alcoholic gastritis, without mention of hemorrhage
Parent terms: is a gastritis
Evidence codes: IEP expression pattern

Associated genes (5):
- Gpx2 (glutathione peroxidase 2): marker, IEP PMID:24972622
- Nos2 (nitric oxide synthase 2): marker, IEP PMID:24972622
- Il6 (interleukin 6): marker, IEP PMID:24972622
- Tnf (tumor necrosis factor): marker, IEP PMID:24972622
- Gsr (glutathione-disulfide reductase): marker, IEP PMID:24972622
